# positive regulation of apoptotic process

Organism: Xenopus laevis
Source: Gene Ontology annotations
Aspect: biological process
Evidence codes: IEA electronic annotation; IMP mutant phenotype; ISS sequence or structural similarity

Any process that activates or increases the frequency, rate or extent of cell death by apoptotic process.

Genes annotated directly (1):
- diablo.L (diablo, IAP-binding mitochondrial protein L homeolog): acts upstream of or within, IMP PMID:17336467; IEA

Genes annotated directly: acts upstream of or within, ISS (6):
- flcn.S (folliculin S homeolog)
- foxo1.L (forkhead box O1 L homeolog)
- melk.L (maternal embryonic leucine zipper kinase L homeolog)
- rbm5.L (RNA binding motif protein 5 L homeolog)
- rbm5.S (RNA binding motif protein 5 S homeolog)
- tnfaip8.S (TNF alpha induced protein 8 S homeolog)

Genes annotated directly: acts upstream of or within, IEA (25):
- abl1.S (ABL proto-oncogene 1, non-receptor tyrosine kinase S homeolog)
- bax.L (BCL2-associated X protein L homeolog)
- bax.S (BCL2-associated X protein S homeolog)
- bcl10.L (BCL10, immune signaling adaptor L homeolog)
- bcl10.S (BCL10, immune signaling adaptor S homeolog)
- bid.L (BH3 interacting domain death agonist L homeolog)
- bid.S (BH3 interacting domain death agonist S homeolog)
- bnip3.L (BCL2/adenovirus E1B 19kDa interacting protein 3 L homeolog)
- bnip3.S (BCL2/adenovirus E1B 19kDa interacting protein 3 S homeolog)
- bnip3l.L (BCL2/adenovirus E1B 19kDa interacting protein 3-like L homeolog)
- bok.L (BCL2 family apoptosis regulator BOK L homeolog)
- bok.S (BCL2 family apoptosis regulator BOK S homeolog)
- casp10.L (caspase 10 L homeolog)
- casp10.S (caspase 10 S homeolog)
- casp2.L (caspase 2 L homeolog)
- casp8.L (caspase 8 L homeolog)
- diablo.S (diablo, IAP-binding mitochondrial protein S homeolog)
- htra2.S (htra serine peptidase 2 S homeolog)
- phlda1.L (pleckstrin homology-like domain, family A, member 1 L homeolog)
- phlda2.L (pleckstrin homology-like domain, family A, member 2 L homeolog)
- plekhn1.L (pleckstrin homology domain containing N1 L homeolog)
- plekhn1.S (pleckstrin homology domain containing N1 S homeolog)
- tnfrsf12a.L (tumor necrosis factor receptor superfamily member 12A L homeolog)
- tnfrsf12a.S (tumor necrosis factor receptor superfamily member 12A S homeolog)
- XB22065716.L (uncharacterized XB22065716 L homeolog)

Further genes annotated to more specific terms (10):
- btg1.S (B-cell translocation gene 1, anti-proliferative S homeolog)
- cdk5.L (cyclin-dependent kinase 5 L homeolog)
- fbxw7.L (F-box and WD repeat domain containing 7 L homeolog)
- fbxw7.S (F-box and WD repeat domain containing 7 S homeolog)
- foxo3.L (forkhead box O3 L homeolog)
- rilpl1.L (Rab interacting lysosomal protein-like 1 L homeolog)
- tfap2b.L (transcription factor AP-2 beta L homeolog)
- tnfsf10.L (TNF superfamily member 10 L homeolog)
- tnfsf10.S (TNF superfamily member 10 S homeolog)
- tnfsf10l.L (tumor necrosis factor (ligand) superfamily, member 10 like L homeolog)

Identifier: GO:0043065
Synonyms: up regulation of apoptosis; up-regulation of apoptosis; upregulation of apoptosis
Parent terms: is a regulation of apoptotic process; is a positive regulation of programmed cell death
Regulates: positively regulates apoptotic process
Child terms with annotated genes: positive regulation of neuron apoptotic process (6); positive regulation of fibroblast apoptotic process (1); positive regulation of apoptotic signaling pathway (6)
